ubiquitin ligase activator activity
Homo sapiens, Gene Ontology annotations

Binds to and increases the activity of a ubiquitin ligase.

Identifier: GO:1990757
Parent terms: is a ubiquitin-protein transferase activator activity
Aspect: molecular function
Evidence codes: EXP inferred from experiment; IBA biological aspect of ancestor; IDA direct assay; IEA electronic annotation; ISS sequence or structural similarity

Genes annotated directly (12):
- PIN1 (peptidylprolyl cis/trans isomerase, NIMA-interacting 1): enables, IDA PMID:19122240
- PEX12 (peroxisomal biogenesis factor 12): enables, IDA (has input PEX10) PMID:24662292; IBA
- TRIB3 (tribbles pseudokinase 3): enables, IEA; ISS PMID:16794074
- ENTREP1 (endosomal transmembrane epsin interactor 1): enables, IDA (has input ITCH) PMID:34927784
- CDC20B (cell division cycle 20B): enables, IBA
- BTRC (beta-transducin repeat containing E3 ubiquitin protein ligase): enables, IDA (occurs in SCF ubiquitin ligase complex; part of protein polyubiquitination) PMID:12820959
- CDC20 (cell division cycle 20): enables, IBA
- RBCK1 (RANBP2-type and C3HC4-type zinc finger containing 1): enables, IEA
- FZR1 (fizzy and cell division cycle 20 related 1): enables, IBA
- SKP1 (S-phase kinase associated protein 1): enables, IDA PMID:12820959
- CDKN1B (cyclin dependent kinase inhibitor 1B): enables, EXP PMID:16209941
- PTEN (phosphatase and tensin homolog): enables, ISS PMID:21241890
